Organism: Homo sapiens
Source: Enrichr library Orphanet Augmented 2021
Set type: genes associated with a disease
Resource: http://www.orphadata.org/

Genes (103):
A1CF, AFF4, AKAP9, ALG11, ANGPTL3, ANKS4B, ANXA13, ARFGEF2, ATRX, BDP1, BIRC6, BLOC1S6, CEP350, CHD9, CNKSR3, CNTLN, CPLANE1, CRYBG3, CYP2C9, CYP3A5, DENND4C, DICER1, DIP2C-AS1, DMXL1, DNAJC10,
DOCK7, EEA1, EVI5, FAM135A, FER, FMO5, FNDC3A, FNIP2, FRK, FSIP2, FYB2, GOLGA4, HECTD1, HNF1A, HNF4A, HOOK3, IBTK, KANSL1L, KIF5B, KMT2C, KTN1, LARP4, LCOR, LCORL, LONP2,
LPP, MGA, MIA2, MIGA1, MIPOL1, MITF, NCOR1, NEDD4, NF1, NHLRC2, PBRM1, PIK3C2A, PLCE1, PLEKHA5, POLK, PPARA, PPIP5K2, PROS1, RBM41, REV3L, RIF1, ROCK2, SBF2, SHPRH, SLC35A3,
SLC35F5, SLC3A1, SLK, SLMAP, SMAD2, SMAD5, SNX13, SPTLC3, STK3, STRN3, SULT1C2, TAOK1, TAS2R30, TBC1D8B, TFPI, TOR1AIP2, TRIP11, TRPM7, UBE3A, UGGT2, VPS13A, VPS13C, VPS54, ZBED6, ZC3H12C,
ZFX, ZFYVE16, ZNF644

Gene list: Clear cell papillary renal cell carcinoma ORPHA:404511
